Regulon: bHLH10 binding targets
Species: Arabidopsis thaliana
Database: Plant Cistrome DAP-seq (O'Malley et al. 2016)
Family: bHLH
GEO sample: GSM1925752
Assay: DAP-seq on PCR-amplified, unmethylated leaf genomic DNA
Peaks: 8168
Target rule: peak summit from 1,000 bp upstream to 200 bp downstream of the gene start

Genes with a peak near their start (2692):
3xHMG-box1, 3xHMG-box2, 5PTASE11, AACT1, AAE12, AAO3, AAR3, ABCA8, ABCB1, ABCB15, ABCB16, ABCB22, ABCB9, ABCG12, ABCG15, ABCG19, ABCG27, ABCG31, ABCG41, ABCG5, ABCG7, ABCI16, ABCI19, ABCI20, ABCI21,
ABF1, ABO5, ABR1, ACBP4, ACD1-LIKE, ACD32.1, ACHT3, ACO1, ACR7, ACS10, ACS8, ADA2A, ADK, ADK1, ADS2, ADT1, AFH1, AGD6, AGD8, AGF1, AGL14, AGL30, AGL34, AGL58, AGL71,
AGL75, AGL98, AGP17, AGP18, AGP6, AGT2, AHG1, AHP5, AIG2L, AIRP1, AIRP2, AKR4C10, AKRP, ALC, ALF4, ALG12, ALMT9, AMK2, AMR1, AN, AOP3, AP4.3A, APC4, APE1, APG8A,
APK2B, APRL4, ARA-2, ARAD2, ARF1, ARF16, ARF17, ARF18, ARI8, ARIA, ARR6, ASA2, ASHR2, ASIL2, AT1G01210, AT1G01230, AT1G01305, AT1G01471, AT1G01810, AT1G01930, AT1G01940, AT1G02070, AT1G02210, AT1G02270, AT1G02305,
AT1G02330, AT1G02380, AT1G02540, AT1G02550, AT1G03020, AT1G03022, AT1G03220, AT1G03350, AT1G03730, AT1G04200, AT1G04430, AT1G04560, AT1G04670, AT1G04684, AT1G04910, AT1G04930, AT1G04945, AT1G04985, AT1G05140, AT1G05380, AT1G05562, AT1G05860, AT1G06000, AT1G06010, AT1G06120,
AT1G06148, AT1G06330, AT1G06640, AT1G06650, AT1G06720, AT1G06730, AT1G06923, AT1G07128, AT1G07500, AT1G07728, AT1G07840, AT1G07901, AT1G08005, AT1G08165, AT1G08710, AT1G08870, AT1G08890, AT1G09280, AT1G09460, AT1G09483, AT1G09640, AT1G09730, AT1G09820, AT1G09870, AT1G10090,
AT1G10350, AT1G10585, AT1G10690, AT1G10747, AT1G10865, AT1G10980, AT1G11100, AT1G11110, AT1G11125, AT1G11380, AT1G11390, AT1G11550, AT1G11560, AT1G11608, AT1G11640, AT1G11740, AT1G11765, AT1G11785, AT1G11820, AT1G11850, AT1G11930, AT1G12064, AT1G12380, AT1G12440, AT1G12500,
AT1G12870, AT1G12890, AT1G13350, AT1G13370, AT1G13390, AT1G13608, AT1G13780, AT1G13820, AT1G13930, AT1G14450, AT1G14590, AT1G14680, AT1G14780, AT1G14940, AT1G15165, AT1G15170, AT1G15590, AT1G15825, AT1G15830, AT1G16022, AT1G16520, AT1G16680, AT1G16705, AT1G16800, AT1G16840,
AT1G16850, AT1G17147, AT1G17620, AT1G17630, AT1G17670, AT1G18415, AT1G18430, AT1G18440, AT1G18486, AT1G18490, AT1G19110, AT1G19310, AT1G19500, AT1G19530, AT1G19680, AT1G19710, AT1G19960, AT1G20100, AT1G20110, AT1G20132, AT1G20270, AT1G20280, AT1G20490, AT1G20530, AT1G20990,
AT1G21010, AT1G21050, AT1G21060, AT1G21470, AT1G21480, AT1G21660, AT1G21770, AT1G21790, AT1G22065, AT1G22720, AT1G22730, AT1G22830, AT1G22890, AT1G23074, AT1G23180, AT1G23220, AT1G23300, AT1G23410, AT1G23560, AT1G23610, AT1G23970, AT1G24290, AT1G24320, AT1G24420, AT1G24600,
AT1G24620, AT1G25320, AT1G25400, AT1G26100, AT1G26250, AT1G26270, AT1G26290, AT1G26490, AT1G26500, AT1G26590, AT1G26640, AT1G26650, AT1G27120, AT1G27170, AT1G27200, AT1G27210, AT1G27710, AT1G27890, AT1G28070, AT1G28530, AT1G28540, AT1G28570, AT1G28580, AT1G28610, AT1G28680,
AT1G28685, AT1G29030, AT1G29041, AT1G29270, AT1G29290, AT1G29470, AT1G29530, AT1G29540, AT1G29660, AT1G29720, AT1G30800, AT1G31150, AT1G31240, AT1G31410, AT1G31490, AT1G32020, AT1G32172, AT1G32290, AT1G32337, AT1G32928, AT1G32950, AT1G33170, AT1G33230, AT1G33265, AT1G33330,
AT1G33415, AT1G33600, AT1G33670, AT1G34047, AT1G34110, AT1G34220, AT1G34580, AT1G34630, AT1G35430, AT1G36095, AT1G36150, AT1G36925, AT1G37162, AT1G43666, AT1G44085, AT1G44414, AT1G44740, AT1G45010, AT1G45236, AT1G45248, AT1G45688, AT1G47265, AT1G47390, AT1G47920, AT1G48325,
AT1G48590, AT1G49140, AT1G49200, AT1G49250, AT1G49280, AT1G49390, AT1G49475, AT1G49500, AT1G49750, AT1G50290, AT1G50450, AT1G50910, AT1G50920, AT1G50954, AT1G51410, AT1G51720, AT1G51840, AT1G52100, AT1G52270, AT1G52660, AT1G53010, AT1G53039, AT1G53060, AT1G53200, AT1G53210,
AT1G53400, AT1G53542, AT1G53633, AT1G53760, AT1G54420, AT1G54460, AT1G54520, AT1G54670, AT1G54890, AT1G55040, AT1G55090, AT1G55365, AT1G55625, AT1G55630, AT1G55820, AT1G55950, AT1G56080, AT1G56085, AT1G56345, AT1G56350, AT1G56385, AT1G57610, AT1G57613, AT1G57630, AT1G57730,
AT1G58007, AT1G58037, AT1G58170, AT1G58235, AT1G58590, AT1G59550, AT1G60380, AT1G60505, AT1G60525, AT1G60545, AT1G61400, AT1G61750, AT1G62330, AT1G62333, AT1G63230, AT1G63310, AT1G63340, AT1G63660, AT1G63820, AT1G63830, AT1G64255, AT1G64490, AT1G64500, AT1G64580, AT1G64610,
AT1G64760, AT1G65010, AT1G65030, AT1G65032, AT1G65270, AT1G65342, AT1G65830, AT1G66235, AT1G66360, AT1G66820, AT1G66870, AT1G67280, AT1G67360, AT1G67365, AT1G67590, AT1G67820, AT1G67920, AT1G67950, AT1G68270, AT1G68470, AT1G68500, AT1G68568, AT1G68580, AT1G68700, AT1G68770,
AT1G68820, AT1G69080, AT1G69430, AT1G70000, AT1G70050, AT1G70150, AT1G70270, AT1G70650, AT1G71410, AT1G71420, AT1G71430, AT1G71500, AT1G71760, AT1G71828, AT1G71840, AT1G71850, AT1G71865, AT1G71950, AT1G72070, AT1G72110, AT1G72120, AT1G72160, AT1G72170, AT1G72175, AT1G72720,
AT1G73020, AT1G73750, AT1G73760, AT1G73810, AT1G73875, AT1G73940, AT1G74350, AT1G74370, AT1G74410, AT1G74545, AT1G75090, AT1G75280, AT1G75295, AT1G75460, AT1G75670, AT1G75860, AT1G75870, AT1G76020, AT1G76185, AT1G76380, AT1G76590, AT1G76640, AT1G76728, AT1G76740, AT1G76970,
AT1G77010, AT1G77340, AT1G77350, AT1G77680, AT1G77780, AT1G77830, AT1G77840, AT1G77880, AT1G78010, AT1G78030, AT1G78040, AT1G78060, AT1G78070, AT1G78230, AT1G78280, AT1G78450, AT1G78480, AT1G78530, AT1G78560, AT1G78620, At1g78690p, AT1G78760, AT1G78780, AT1G78850, AT1G79030,
AT1G79160, AT1G79170, AT1G79290, AT1G79300, AT1G79600, AT1G79620, AT1G79660, AT1G80060, AT1G80130, AT1G80133, AT1G80230, AT1G80290, AT1G80380, AT1G80500, AT1G80550, AT1G80580, AT1G80750, AT1G80930, AT1G80940, AT2G01010, AT2G01020, AT2G01021, AT2G01023, AT2G01422, AT2G01480,
AT2G01680, AT2G01720, AT2G01990, AT2G02780, AT2G02835, AT2G03110, AT2G03270, AT2G03310, AT2G03330, AT2G03370, AT2G03380, AT2G04080, AT2G04090, AT2G04100, AT2G04190, AT2G04280, AT2G04865, AT2G05250, AT2G05260, AT2G05500, AT2G05510, AT2G05580, AT2G05590, AT2G05755, AT2G05812,
AT2G05920, AT2G05995, AT2G06420, AT2G08986, AT2G10602, AT2G11462, AT2G13450, AT2G13660, AT2G13960, AT2G14000, AT2G14045, AT2G14070, AT2G14288, AT2G14289, AT2G14846, AT2G15345, AT2G15860, AT2G16019, AT2G16020, AT2G16586, AT2G16592, AT2G16660, AT2G16750, AT2G16800, AT2G16955,
AT2G16960, AT2G17630, AT2G17845, AT2G18190, AT2G18193, AT2G18196, AT2G19260, AT2G19630, AT2G19850, AT2G20270, AT2G20635, AT2G20723, AT2G20780, AT2G20784, AT2G20830, AT2G20835, AT2G20940, AT2G21080, AT2G21090, AT2G21130, AT2G21180, AT2G21187, AT2G21237, AT2G21385, AT2G21420,
AT2G21480, AT2G21690, AT2G21700, AT2G22070, AT2G22160, AT2G22280, AT2G22340, AT2G22795, AT2G22900, AT2G23118, AT2G23120, AT2G23400, AT2G23840, AT2G24230, AT2G24410, AT2G24420, AT2G24513, AT2G24545, AT2G24560, AT2G24615, AT2G24681, AT2G24683, AT2G24780, AT2G24945, AT2G25130,
AT2G25185, AT2G25355, AT2G25530, AT2G25625, AT2G25697, AT2G25735, AT2G25737, AT2G25964, AT2G26050, AT2G26511, AT2G26692, AT2G27630, AT2G27750, AT2G28050, AT2G28130, AT2G28625, AT2G28720, AT2G29520, AT2G29620, AT2G29654, AT2G30300, AT2G30680, AT2G31005, AT2G31010, AT2G31218,
AT2G31220, AT2G31725, AT2G31940, AT2G31990, AT2G32040, AT2G32070, AT2G32350, AT2G33051, AT2G33260, AT2G33400, AT2G33410, AT2G33420, AT2G33550, AT2G33630, AT2G33640, AT2G33690, AT2G33705, AT2G33850, AT2G34050, AT2G34060, AT2G34100, AT2G34224, AT2G34230, AT2G34290, AT2G34300,
AT2G34380, AT2G34530, AT2G34580, AT2G34585, AT2G34910, AT2G34970, AT2G35120, AT2G35208, AT2G35470, AT2G35480, AT2G35540, AT2G35765, AT2G35830, AT2G36130, AT2G36140, AT2G36145, AT2G36320, AT2G36570, AT2G36695, AT2G36710, AT2G36895, AT2G36970, AT2G37020, AT2G37200, AT2G37240,
AT2G37310, AT2G37320, AT2G37580, AT2G37585, AT2G37780, AT2G37810, AT2G37820, AT2G37980, AT2G38010, AT2G38152, AT2G38350, AT2G38365, AT2G38630, AT2G38690, AT2G38870, AT2G39240, AT2G39360, AT2G39600, AT2G39710, AT2G39865, AT2G39870, AT2G40130, AT2G40200, AT2G40233, AT2G40270,
AT2G40280, AT2G40400, AT2G40480, AT2G40600, AT2G40760, AT2G40770, AT2G40780, AT2G41178, AT2G41231, AT2G41342, AT2G41600, AT2G41610, AT2G41710, AT2G41760, AT2G41800, AT2G41810, AT2G41870, AT2G42150, AT2G42170, AT2G42270, AT2G42290, AT2G42300, AT2G42320, AT2G42425, AT2G42520,
AT2G42550, AT2G42920, AT2G43140, AT2G43235, AT2G43450, AT2G43580, AT2G43590, AT2G43700, AT2G43930, AT2G44040, AT2G44060, AT2G44210, AT2G44300, AT2G44310, AT2G44340, AT2G44410, AT2G44630, AT2G44640, AT2G45161, AT2G45434, AT2G45460, AT2G45700, AT2G45710, AT2G45730, AT2G45780,
AT2G45820, AT2G46120, AT2G46170, AT2G46200, AT2G46290, AT2G46490, AT2G46520, AT2G46535, AT2G46900, AT2G46915, AT2G46930, AT2G47410, AT2G47610, AT2G47710, AT2G47720, AT2G47830, AT2G47844, AT2G47850, AT2G47890, AT2G47960, AT3G01160, AT3G01170, AT3G01319, AT3G01325, AT3G01430,
AT3G01490, AT3G01560, AT3G01572, AT3G01620, AT3G01810, AT3G01930, AT3G01950, AT3G02250, AT3G02270, AT3G02290, AT3G02640, AT3G02645, AT3G02740, AT3G02750, AT3G02900, AT3G03070, AT3G03320, AT3G03405, AT3G03410, AT3G03420, AT3G03500, AT3G03580, AT3G03847, AT3G03852, AT3G03890,
AT3G04040, AT3G04140, AT3G04270, AT3G04780, AT3G04854, AT3G04890, AT3G04920, AT3G05130, AT3G05170, AT3G05510, AT3G05570, AT3G05810, AT3G05905, AT3G05980, AT3G06035, AT3G06145, AT3G06150, AT3G06160, AT3G06170, AT3G06270, AT3G06320, AT3G06545, AT3G06640, AT3G06770, AT3G06778,
AT3G06895, AT3G06990, AT3G07000, AT3G07010, AT3G07025, AT3G07150, AT3G07200, AT3G07340, AT3G07350, AT3G07750, AT3G07830, AT3G07870, AT3G08636, AT3G08640, AT3G08810, AT3G08890, AT3G08910, AT3G08920, AT3G09190, AT3G09310, AT3G09440, AT3G09505, AT3G09540, AT3G09550, AT3G09585,
AT3G09750, AT3G09870, AT3G09980, AT3G10350, AT3G10439, AT3G10440, AT3G10526, AT3G10810, AT3G11180, AT3G11280, AT3G11285, AT3G11591, AT3G11890, AT3G12502, AT3G12950, AT3G13140, AT3G13175, AT3G13310, AT3G13335, AT3G13350, AT3G13500, AT3G13594, AT3G13680, AT3G13690, AT3G13700,
AT3G13840, AT3G13910, AT3G14220, AT3G14320, AT3G14430, AT3G14431, AT3G14595, AT3G14820, AT3G14870, AT3G14890, AT3G15180, AT3G15200, AT3G15240, AT3G15290, AT3G15480, AT3G15520, AT3G15548, AT3G15590, AT3G15670, AT3G15710, AT3G16010, AT3G16350, AT3G16680, AT3G16840, AT3G16850,
AT3G17080, AT3G17130, AT3G17140, AT3G17150, AT3G17400, AT3G17430, AT3G17640, AT3G17675, AT3G17712, AT3G17720, AT3G17920, AT3G18170, AT3G18230, AT3G18250, AT3G18282, AT3G18310, AT3G18670, AT3G18680, AT3G18870, AT3G18880, AT3G19274, AT3G19340, AT3G19370, AT3G19470, AT3G19500,
AT3G19520, AT3G19560, AT3G19630, AT3G19680, AT3G19880, AT3G19920, AT3G19990, AT3G20360, AT3G20390, AT3G21460, AT3G21620, AT3G21900, AT3G21945, AT3G21950, AT3G22057, AT3G22070, AT3G22180, AT3G22421, AT3G22510, AT3G22980, AT3G23090, AT3G23300, AT3G23420, AT3G23660, AT3G23760,
AT3G23770, AT3G24150, AT3G24190, AT3G24510, AT3G24516, AT3G24517, AT3G24530, AT3G24542, AT3G24640, AT3G24710, AT3G24840, AT3G24850, AT3G25060, AT3G25210, AT3G25573, AT3G25640, AT3G25716, AT3G25805, AT3G25840, AT3G25880, AT3G25990, AT3G26080, AT3G26130, AT3G26235, AT3G26470,
AT3G26590, AT3G26700, AT3G26930, AT3G26950, AT3G27025, AT3G27120, AT3G27600, AT3G28321, AT3G28330, AT3G28450, AT3G28480, AT3G28980, AT3G29240, AT3G29797, AT3G30200, AT3G30247, AT3G30460, AT3G30778, AT3G30841, AT3G32036, AT3G32160, AT3G32180, AT3G32896, AT3G32905, AT3G41761,
AT3G42148, AT3G42150, AT3G42180, AT3G42550, AT3G42728, AT3G43220, AT3G43280, AT3G43290, AT3G44140, AT3G44798, AT3G44840, AT3G44950, AT3G44970, AT3G45040, AT3G45050, AT3G45443, AT3G45770, AT3G45965, AT3G46050, AT3G47540, AT3G47800, AT3G48120, AT3G48450, AT3G48460, AT3G48550,
AT3G48600, AT3G48810, AT3G49140, AT3G49230, AT3G49400, AT3G49410, AT3G49725, AT3G49925, AT3G49970, AT3G50337, AT3G50650, AT3G50651, AT3G50682, AT3G50790, AT3G50845, AT3G50850, AT3G50860, AT3G50925, AT3G51090, AT3G51100, AT3G51110, AT3G51180, AT3G51220, AT3G51265, AT3G51270,
AT3G51390, AT3G51500, AT3G51510, AT3G51750, AT3G51915, AT3G52105, AT3G52285, AT3G52470, AT3G52480, AT3G52561, AT3G52620, AT3G52680, AT3G53140, AT3G53170, AT3G53294, AT3G53400, AT3G53402, AT3G53600, AT3G53820, AT3G53830, AT3G53890, AT3G53990, AT3G54085, AT3G54804, AT3G54910,
AT3G54940, AT3G55020, AT3G55140, AT3G55290, AT3G55350, AT3G55420, AT3G55430, AT3G55680, AT3G55840, AT3G55920, AT3G55930, AT3G55940, AT3G56120, AT3G56260, AT3G56270, AT3G56420, AT3G56470, AT3G56590, AT3G56670, AT3G56740, AT3G57210, AT3G57470, AT3G57480, AT3G57540, AT3G57570,
AT3G57780, AT3G58210, AT3G58280, AT3G58360, AT3G58795, AT3G58820, AT3G59052, AT3G59830, AT3G60090, AT3G60300, AT3G60410, AT3G60540, AT3G60710, AT3G60730, AT3G60750, AT3G60760, AT3G60897, AT3G60980, AT3G61010, AT3G61200, AT3G61260, AT3G61310, AT3G61320, AT3G61420, AT3G61540,
AT3G61750, AT3G61755, AT3G61770, AT3G61826, AT3G61827, AT3G61829, AT3G62620, AT3G63270, AT4G00160, AT4G00467, AT4G00670, AT4G01000, AT4G01400, AT4G01410, AT4G01700, AT4G01703, AT4G02310, AT4G02370, AT4G02420, AT4G02650, AT4G02655, AT4G03460, AT4G03480, AT4G03610, AT4G04760,
AT4G04990, AT4G05270, AT4G05340, AT4G06534, AT4G06744, AT4G07380, AT4G07524, AT4G07950, AT4G07965, AT4G08330, AT4G08540, AT4G08555, AT4G08691, AT4G08760, AT4G08867, AT4G09150, AT4G09340, AT4G09560, AT4G09580, AT4G09587, AT4G09647, AT4G09690, AT4G10030, AT4G10130, AT4G10140,
AT4G10190, AT4G10270, AT4G10330, AT4G10740, AT4G10940, AT4G11040, AT4G11270, AT4G11440, AT4G11745, AT4G11845, AT4G11876, AT4G12240, AT4G12290, AT4G12650, AT4G12680, AT4G12731, AT4G12735, AT4G12890, AT4G13070, AT4G13110, AT4G13130, AT4G13220, AT4G13400, AT4G13590, AT4G13615,
AT4G13990, AT4G14000, AT4G14090, AT4G14096, AT4G14100, AT4G14290, AT4G14300, AT4G14320, AT4G14330, AT4G14360, AT4G14490, AT4G14500, AT4G14530, AT4G15765, AT4G15770, AT4G15820, AT4G16190, AT4G16200, AT4G16270, AT4G16450, AT4G16490, AT4G16500, AT4G16510, AT4G16970, AT4G16980,
AT4G17100, AT4G17180, AT4G17260, AT4G17420, AT4G17430, AT4G17453, AT4G17540, AT4G17560, AT4G17590, AT4G17718, AT4G17760, AT4G18030, AT4G18280, AT4G18300, AT4G18520, AT4G18530, AT4G18680, AT4G18975, AT4G19130, AT4G19140, AT4G19190, AT4G19191, AT4G19410, AT4G19610, AT4G19670,
AT4G19890, AT4G20030, AT4G20190, AT4G20210, AT4G20220, AT4G20840, AT4G21300, AT4G21520, AT4G21580, AT4G21740, AT4G21890, AT4G21926, AT4G22165, AT4G22290, AT4G22350, AT4G22360, AT4G22380, AT4G22410, AT4G23030, AT4G23420, AT4G23520, AT4G23730, AT4G23760, AT4G24160, AT4G24170,
AT4G24231, AT4G24790, AT4G24820, AT4G25225, AT4G25550, AT4G25660, AT4G25707, AT4G26040, AT4G26095, AT4G26550, AT4G26940, AT4G27510, AT4G27560, AT4G27585, AT4G27720, AT4G27840, AT4G27880, AT4G28405, AT4G28460, AT4G28550, AT4G28703, AT4G28920, AT4G28930, AT4G29000, AT4G29310,
AT4G29360, AT4G29390, AT4G29400, AT4G29630, AT4G29980, AT4G30040, AT4G30097, AT4G30100, AT4G30150, AT4G30240, AT4G30780, AT4G30825, AT4G30830, AT4G31030, AT4G31430, AT4G31441, AT4G31460, AT4G31470, AT4G31480, AT4G31760, AT4G31830, AT4G31875, AT4G32272, AT4G32530, AT4G33060,
AT4G33370, AT4G33380, AT4G33905, AT4G33930, AT4G33945, AT4G33960, AT4G34090, AT4G34265, AT4G34272, AT4G34412, AT4G34415, AT4G34480, AT4G34540, AT4G34960, AT4G35025, AT4G35030, AT4G35725, AT4G35730, AT4G35820, AT4G36010, AT4G36052, AT4G36090, AT4G36245, AT4G36510, AT4G36580,
AT4G36660, AT4G36840, AT4G37445, AT4G37550, AT4G37820, AT4G38030, AT4G38090, AT4G38092, AT4G38260, AT4G38401, AT4G38405, AT4G38410, AT4G38560, AT4G38810, AT4G39040, AT4G39170, AT4G39520, AT4G39560, AT4G39795, AT4G39810, AT4G39838, AT5G01170, AT5G01595, AT5G01670, AT5G01740,
AT5G01780, AT5G01881, AT5G01970, AT5G02021, AT5G02230, AT5G02450, AT5G02570, AT5G02615, AT5G02815, AT5G02870, AT5G03030, AT5G03100, AT5G03430, AT5G03660, AT5G03810, AT5G04160, AT5G04170, AT5G04267, AT5G04670, AT5G05180, AT5G05190, AT5G05300, AT5G05310, AT5G05330, AT5G05550,
AT5G05570, AT5G05750, AT5G05790, AT5G06165, AT5G06440, AT5G06570, AT5G06700, AT5G06750, AT5G06755, AT5G06790, AT5G07030, AT5G07135, AT5G07140, AT5G07570, AT5G07770, AT5G07950, AT5G07960, AT5G08200, AT5G08315, AT5G08320, AT5G08360, AT5G08390, AT5G09540, AT5G09960, AT5G10110,
AT5G10130, AT5G10340, AT5G10700, AT5G10710, AT5G10730, AT5G10820, AT5G10900, AT5G10910, AT5G10946, AT5G11225, AT5G11325, AT5G11416, AT5G11570, AT5G11580, AT5G11810, AT5G11850, AT5G11900, AT5G11960, AT5G11970, AT5G12100, AT5G12270, AT5G12470, AT5G12930, AT5G13030, AT5G13200,
AT5G13260, AT5G13810, AT5G13830, AT5G14011, AT5G14050, AT5G14360, AT5G14370, AT5G14540, AT5G14890, AT5G14990, AT5G15040, AT5G15070, AT5G15140, AT5G15520, AT5G15581, AT5G15740, AT5G15750, AT5G15820, AT5G15910, AT5G16010, AT5G16160, AT5G16200, AT5G16210, AT5G17040, AT5G17150,
AT5G17460, AT5G17540, AT5G17570, AT5G17830, AT5G18220, AT5G18260, AT5G18310, AT5G18360, AT5G18400, AT5G18404, AT5G18500, AT5G18525, AT5G18540, AT5G18590, AT5G18700, AT5G18850, AT5G19025, AT5G19100, AT5G19290, AT5G19740, AT5G19840, AT5G19900, AT5G20160, AT5G20225, AT5G20580,
AT5G20890, AT5G20950, AT5G21020, AT5G21080, AT5G21090, AT5G22070, AT5G22090, AT5G22320, AT5G22490, AT5G22820, AT5G23360, AT5G23430, AT5G23520, AT5G23535, AT5G23920, AT5G23950, AT5G24000, AT5G24010, AT5G24340, AT5G25070, AT5G25080, AT5G25210, AT5G25360, AT5G25585, AT5G25850,
AT5G26260, AT5G26680, AT5G26740, AT5G27370, AT5G27870, AT5G27980, AT5G28465, AT5G28500, AT5G28550, AT5G28660, AT5G33280, AT5G34780, AT5G34829, AT5G35100, AT5G35160, AT5G35830, AT5G35870, AT5G35930, AT5G35960, AT5G36160, AT5G36900, AT5G37070, AT5G37170, AT5G37470, AT5G37480,
AT5G37550, AT5G38240, AT5G38314, AT5G38340, AT5G38720, AT5G38730, AT5G39365, AT5G39370, AT5G39410, AT5G39580, AT5G39581, AT5G39640, AT5G39730, AT5G39940, AT5G40070, AT5G40310, AT5G40540, AT5G40620, AT5G40690, AT5G40790, AT5G40880, AT5G41140, AT5G41180, AT5G41265, AT5G41450,
AT5G41460, AT5G41470, AT5G41500, AT5G41850, AT5G41940, AT5G41950, AT5G42060, AT5G42070, AT5G42210, AT5G42320, AT5G42570, AT5G42850, AT5G42895, AT5G43120, AT5G43410, AT5G43420, AT5G43520, AT5G43950, AT5G44820, AT5G45280, AT5G45360, AT5G45430, AT5G45730, AT5G45910, AT5G45920,
AT5G46025, AT5G46080, AT5G46600, AT5G46874, AT5G47290, AT5G47300, AT5G47380, AT5G47550, AT5G47570, AT5G48020, AT5G48655, AT5G48750, AT5G49110, AT5G49138, AT5G49280, AT5G49320, AT5G49370, AT5G49525, AT5G49530, AT5G49610, AT5G49920, AT5G50020, AT5G50040, AT5G50290, AT5G50360,
AT5G50423, AT5G51420, AT5G51490, AT5G51900, AT5G52550, AT5G52552, AT5G53050, AT5G53080, AT5G53260, AT5G53420, AT5G54040, AT5G54210, AT5G54531, AT5G54720, AT5G54850, AT5G54855, AT5G54970, AT5G55220, AT5G55330, AT5G55360, AT5G55400, AT5G55410, AT5G55505, AT5G55508, AT5G55855,
AT5G56040, AT5G56140, AT5G56730, AT5G56940, AT5G57035, AT5G57300, AT5G57310, AT5G57510, AT5G57887, AT5G58000, AT5G58005, AT5G58100, AT5G58450, AT5G58480, AT5G58490, AT5G58530, AT5G59130, AT5G59240, AT5G59305, AT5G59385, AT5G60990, AT5G61050, AT5G61140, AT5G61170, AT5G61240,
AT5G61290, AT5G61330, AT5G61400, AT5G61412, AT5G61490, AT5G61495, AT5G61710, AT5G62110, AT5G62290, AT5G62340, AT5G62510, AT5G62620, AT5G62660, AT5G62930, AT5G63100, AT5G63130, AT5G63170, AT5G63380, AT5G63410, AT5G63690, AT5G63830, AT5G63940, AT5G64320, AT5G64420, AT5G64480,
AT5G64670, AT5G64680, AT5G64730, AT5G65480, AT5G65620, AT5G65650, AT5G65860, AT5G65880, AT5G66060, AT5G66420, AT5G66755, AT5G66810, AT5G66840, AT5G67020, AT5G67610, ATB BETA, ATB' GAMMA, ATCHR12, ATCSA-1, ATCSLB05, ATG18C, ATG8E, ATGLR1.2, ATGRIP, ATGSTF13,
ATHXK4, ATI2, AtIPCS3, ATK1, ATK2, ATL43, ATMAP4K ALPHA1, ATP3, ATPUP13, ATRER1C1, ATS1, ATS9, ATU2AF35A, ATVPS33, ATX1, ATXR6, ATZW10, AUG2, AUL1, AXS2, B73, BAG2, BAM6, BARD1, BAS,
BBX21, BBX32, BCA5, BET10, BETA-VPE, BGAL3, BGLU1, BGLU10, BGLU15, BGLU17, BGLU3, BGLU42, BGLU47, BGLU7, BGLU8, BGLU9, bHLH093, BHLH100, BIN2, BOR5, BPM1, BPM4, BRCC36A, BSK10, BSK3,
BSK7, BSK9, BT3, BTI3, BUBR1, bZIP16, bZIP5, BZO1, BZO2H1, BZO2H3, C4H, CAK4, CAM4, CAM5, CAND1, CAT4, CAT5, CAX1, CB5-A, CCD7, CcdA, CCP2, CCR1, cdc2cAt, CDC48C,
CDI, CDPK1, CDT1, CEL5, CEN2, CER9, CESA1, CESA2, CESA5, CEV1, CGR3, ChiC, CHR1, CHX14, CHX25, CIB1, CINV1, CIP7, CK1, ckl4, CKS, CLC-D, CLE14, CLE16, CLE41,
CLE43, CLH1, CLPP6, CLPS3, CMT1, CNGC14, CNGC15, CNI1, CNX2, COB, COL3, COQ3, COR15A, COR413-PM1, COR47, COS1, COX17, COX6B, CPB, CPK15, CPK16, CPK4, Cpn60alpha2, CPSF30, CPSF73-II,
cPT4, CRF8, CRK32, CRK42, CRT1b, CSI1, CSLG1, CSN5B, CUC1, CXE12, CYCB1;5, CYCD7;1, CYCH;1, CYCP1;1, cycp3;1, CYP705A23, CYP706A1, CYP709B2, CYP71A19, CYP71B10, CYP71B31, CYP72A7, CYP76C2, CYP77B1, CYP81F2,
CYP96A3, CYP96A5, CYSB, DBP1, DDB2, DEAR2, DEAR3, DEP, DGAT3, DGK1, DGK7, DGR2, DHAR2, DIC3, DL1B, DL1C, DOF6, DOT2, DPA4, DPBF2, DPMS2, DRH1, DRT102, E13L3, E2F3,
EC1.5, ECR1, ECS1, ECT6, EDA11, EDA3, EDA30, EDA4, EDM2, EGY2, EHB1, EHD1, EHD2, EIF2, ELC, ELO3, emb1129, emb1473, emb1644, emb1692, EMB175, EMB1789, EMB1968, EMB2219, EMB2730,
emb2737, emb2742, EMB2771, EMB3135, EMB3143, EMB93, EML3, ENODL1, ENODL14, ENODL17, ENODL19, ER, ERD1, ERD10, ERD14, ERD3, ERD7, ERF11, ERL2, ESE2, ETP1, EXLA1, EXLA2, EXLA3, EXO70D1,
EXO70H3, EXPA12, EXPA16, EXPB1, EXPB3, EYE, FAD6, FATB, FBA8, FBH1, FBH2, FBP7, FBW2, FDM3, FEI1, FEI2, Fes1C, FHIT, FIO1, FIP2, FLA13, FLA15, FLA16, FLA18, FLN1,
FLS3, FP6, FPF1, FRI, FRS2, FRS6, FRS9, FU, FUT8, G3Pp4, G6PD5, GalAK, GALS1, GAMMA CA2, GAPB, GATA11, GATA12, GATA6, GATA7, GATL2, GATL3, GATL4, GAUT1, GAUT10, GAUT11,
GAUT14, GAUT15, GAUT9, GBF3, GCL1, GDI, GDU6, GH3.1, GH9A1, GH9B1, GH9B18, GH9B5, GH9B7, GH9B8, GH9C3, GIK, GILP, GIP1, GLC, GLCAK, GlcNAc1pUT1, GlcNAc1pUT2, GLIP6, GLP9, GLR2.2,
GLR2.3, GLX1, GLX2-5, GLY3, GolS1, GolS3, GONST2, GOS12, GPAT6, GPDHC1, GPP1, GRF10, GRP20, GRP9, GRX480, GSA1, GSTF10, GSTF7, GSTT2, GSTU10, GSTU20, GSTU23, GSTU6, GT18, GTB1,
GTE7, GulLO1, GUS2, HAC5, HAI3, HAL3A, HAT14, HCA2, HCF107, HCF152, hemb2, HFR1, HGPT, HIRA, HK3, HKL3, HMGA, HMT-1, HOL2, HPR3, HSF1, HSFA1D, HSFA3, HSFB2A, HTA12,
HTB2, HVA22A, HVA22D, HVA22E, HVA22H, IAA5, ICK1, ICR1, IGPD, IMD2, IQD11, iqd2, IQD20, IQD23, IQD3, IRT2, ISA3, J3, JAX1, KCO3, KCS11, KDTA, KEA1, KEA2, KEA4,
KEU, KIN1, KIN2, KNAT2, KOM, KRP6, KT1, LACS9, LAF1, LARP6a, LAS1, LBA1, LBD11, LBD16, LBD9, LCAT3, LCR31, LCR58, LCR69, LCR72, LCR75, LCR76, LCR9, LCV1, LDL1,
LEA14, LEA18, LEA4-5, LGT9, Lhca6, LHCB6, LHT2, LIP1, LOG9, LOX5, LPP2, LPP3, LRS1, LSH2, LSH9, LSM8, LST8-1, LTI30, LTI78, LUP1, LYK4, MAGO, MAP2A, MAPKKK14, MAPKKK18,
MAPR2, MAPR4, MCA1, MCCA, MCM10, MCM2, MCM4, MCM9, MCT2, MEB1, MED32, MED9, MEE23, MEE25, MEE26, MEE48, MEF20, MEK1, MENG, MES10, MES3, MES6, MES9, MFDX2, MFP1,
MGD1, MGT4, MGT7, MHX, MIND, MIR156d, MIR157c, MIR166d, MIR168b, MIR169k, MIR169l, MIR169m, MIR169n, MIR172b, MIR398a, MIR777, MIR849, MIR866, MIR868, MIS12, MLP328, MORF1, MORF3, MORF6, MOS2,
MOT2, MPK12, MPK19, MPK20, MPK4, MRH2, MRLK, MSH6, MSR1, MSR2, MSS1, MTHFR1, MTHFR2, mtHsc70-1, MTO1, MTO3, MUB5, MUR3, MYB112, MYB25, MYB46, MYB56, MYB65, NAC027, NAC058,
NAC069, NAC075, NAGS1, NAKR2, NAP57, NATA1, NCRK, NDF5, NDL2, NDL3, NDP1, NEK1, NEK3, NEK6, NET1B, NF-YB2, NF-YB3, NF-YC1, NF-YC7, NFU1, NFU4, NG1, NIC2, NIMIN-2, NKS1,
NodGS, NOV, NOXY38, NP2, NP3, NPC5, NPX1, NRAMP2, NRP1, NRPA1, NRPB9B, NRS/ER, NRT1.7, NTMC2T4, NTMC2T6.2, NUDT6, NUDX1, NUDX19, OEP16-1, OEP7, OFP4, OGG1, OLEO4, OMT1, OPR1,
OPR2, OPT4, OPT8, OVA5, OZS1, P58IPK, P5CS2, PA200, PAB6, PAF2, PAG1, PAI2, PAO3, PAO5, PAP21, PAP25, PAP8, PAP9, PAPS3, PAT2, PBC1, PBC2, PDC3, PDCB1, PDE135,
PDE340, PDF1.5, PDF2.1, PDIL1-5, PDIL5-4, PDV1, PERK10, PERK15, PERK4, PERK7, PEX11D, PEX12, PEX13, PEX6, PFD5, PFI, PFK2, PFK7, PGIP1, PGL2, PGL34, PGPS2, PH1, PHB4, PHOT2,
Phox1, PHS1, PHT1;7, PHT1;8, PHT3;1, PI-4KBETA2, PI4K GAMMA 1, PIA1, PIL6, PIN5, PIP1;4, PIRL8, PIS2, PK1, PLA-I{beta]2, PLA2-BETA, PLIM2b, PLP3a, PLP3b, PME1, PME38, PMEPCRF, PMM, PMP, PMT6,
PMZ, PnsB2, POLA3, POM1, PORB, PP2-B6, PP2C5, PP2CG1, PPa4, PPC4, PPH, PPT2, PRA1.B1, PRA1.B2, PRA1.B4, PRA1.B6, PRA1.F4, PRA1.G1, PRA8, PREP2, PRF5, PRHA, PRK5, PRMT11, PRN,
PRP2, PRP4, PSB29, PSBO1, PSBQA, PTAC13, PTAC3, PTAC5, PTP1, PTR1, PUB18, PUB19, PUB43, PUB45, PUB9, PUP14, PUT5, PUX3, PYD4, PYL12, PYL7, PYM, PYR4, QUA1, QUA3,
RAB18, RAB1C, RAB8, RABA1f, RABA3, RABG3A, RABH1a, RABH1d, RACK1C_AT, RAD23A, RAD23B, RAD52-2, RAD9, RALFL24, RANGAP1, RAP2.1, RAP2.10, RAP2.6, RAS1, RAV1, RBL3, RCAR1, RDUF2, RECQ4A, RECQL2,
REP, RFC3, RFI2, RGP2, RHA1, RHD1, RHM1, RHON1, RHS12, RIBA2, RIC2, RIC3, RIN2, RIP4, RKL1, RKP, RLK, RLK902, RLP26, RLP32, RLP38, RNS1, ROC3, ROC5, ROF1,
ROL5, ROPGEF11, ROS3, RPA, RPE, RPP27, RPS28, RPT2b, RSW3, RSZ22, RTFL4, RTNLB13, RWA2, S1P, SAP7, SAR1, SAUR26, SAUR27, SAUR28, SBP3, SCAMP2, SCL28, SCL8, SCO3, SCP2,
scpl48, scpl50, SD1-29, SDG11, SDG20, SDH1-1, SDH4, SEC15A, SEH1H, SEP4, SERAT1;1, SERPIN1, SETH6, SFGH, SGT, SGT1A, SGT1B, SHI, SHM4, SHN2, SHS1, SHV2, SHY2, SIEL, SIP1,
SIS, SKIP16, sks15, sks17, sks3, sks5, SKS6, SLK1, SLK2, SLOMO, SLT1, SMP1, SNL4, SNRK2.1, SNRK2.3, SNRK2.5, SOL1, SPA2, SPDS3, SPHK2, SPL1, SPL12, SPPL4, SPPL5, SR34b,
SRF8, SRO3, SRO5, SRS7, ST2A, STL2P, STOMAGEN, STP6, STR16, SUC7, SUC9, SULTR1;3, SUS2, SUT2, SUVR4, SVL4, SVR1, SWI3C, SYP111, SYP21, SYP32, SYP61, SYTA, TAF11b, TAF12,
TAF13, TAG1, TAP38, TAR1, TAS3b, TBL16, TBL19, TBL2, TBL23, TBL24, TBL25, TBL28, TBL41, TBL42, TCP11, TCP17, TCP20, TET14, TEX1, TGA3, TH9, THH1, THIC, TIC, Tic20-I,
Tic20-II, TIC55-II, TIFY7, TIM50, TLP-3, TLP1, TLP2, TMT2, TMT3, TOM2A, TOM3, TOP3A, TOR, TPI, TPPI, TPR3, TPS11, TRFL5, TRM21, TRM4, TROL, TRP1, TRS120, TRX z, TRX5,
TRXF1, TRZ1, TT5, TTG2, TTN1, TTN5, TUA6, TUB6, U2.2, U2AF35B, UBC12, UBC13, UBC4, UBP1A, UBP2, UBP25, UBP6, UBP7, UBQ1, UCC3, UDG4, UGT71B6, UGT72B3, UGT74F2, UGT78D3,
UGT85A4, UGT85A5, UMAMIT16-psi, UMAMIT2, UMAMIT26, UMAMIT43-psi, UMAMIT44, UPL2, USP, UTR1, UVI4, VAB1, VDAC2, VDAC4, VDAC5, VFB1, VIM1, VIP2, VPS46.1, VPS46.2, VTE5, WAG2, WCRKC1, WDR55, WIH1,
WIN1, WIP3, WPP1, WRKY15, WRKY75, WRKY8, XIB, XT2, XTH20, XTH6, XTH8, XXT5, YUC7, YY1, ZCF61, ZF14, ZFP2
